Organism: Mus musculus
Source: miEAA, miRBase Seed family mature

microRNAs (1):
- mmu-miR-452-5p

microRNA set: GUUUGCA
